Organism: Homo sapiens
Source: MSigDB 2026.2.Hs, GO biological process

Members (13):
- ADA (adenosine deaminase)
- AMPD3 (adenosine monophosphate deaminase 3)
- DNPH1 (2'-deoxynucleoside 5'-phosphate N-hydrolase 1)
- GDA (guanine deaminase)
- HPRT1 (hypoxanthine phosphoribosyltransferase 1)
- NT5C (5', 3'-nucleotidase, cytosolic)
- NT5C1A (5'-nucleotidase, cytosolic IA)
- NT5C1B (5'-nucleotidase, cytosolic IB)
- NT5C2 (5'-nucleotidase, cytosolic II)
- NT5E (5'-nucleotidase ecto)
- NT5M (5',3'-nucleotidase, mitochondrial)
- PNP (purine nucleoside phosphorylase)
- XDH (xanthine dehydrogenase)

Gene set: GOBP_PURINE_NUCLEOSIDE_MONOPHOSPHATE_CATABOLIC_PROCESS
purine nucleoside monophosphate catabolic process
Exact source: GO:0009128
